Organism: Homo sapiens
Source: MSigDB 2026.2.Hs, GO biological process

Members (5):
- FDX2 (ferredoxin 2)
- FXN (frataxin)
- ISCU (iron-sulfur cluster assembly enzyme)
- LYRM4 (LYR motif containing 4)
- NFS1 (NFS1 cysteine desulfurase)

Gene set: GOBP__4FE_4S_CLUSTER_ASSEMBLY
[4Fe-4S] cluster assembly
Exact source: GO:0044572
